Signature: Breast_Bieche04_29genes_invasive
Species: Homo sapiens
Database: GeneSigDB
Description: Table 1 List of the significantly dysregulated genes in IBCs relative to non-IBCs
Tissue: Breast
Study organism: Human
Platform: RT-PCR
Source paper: PMID 15501955, Table11

Genes (25):
ANGPT2, CCL3, CCL5, DUSP1, EGR1, EREG, ESR1, FOS, FOSB, H19, HBEGF, IGFBP7, IL6, JUN, JUNB, MAP3K8, MKI67, MYCN, NOS3, PTGS2, RASGRF1, ROBO2, TBXA2R, THBD, TNFRSF10A
